# Acute necrotizing encephalopathy

Organism: Homo sapiens
Source: DisGeNET, all sources
Class: Disease or Syndrome

Score 0.1 to 0.3 (1):
NDUFS4

Score below 0.1, mostly text-mined (7):
RANBP2, CPT2, CSF2, HLA-DQB1, IL6, IL6R, LAMC2

UMLS: C1855020
